Transcription factor: JUND (JunD proto-oncogene, AP-1 transcription factor subunit)
Species: Homo sapiens
Database: TFLink, small-scale evidence

Targets (44):
- NOS2 (nitric oxide synthase 2): chromatin immunoprecipitation assay, inferred by curator [GTRD, TRRUST]; PMID 12788789, 29087512, 27924024
- ITGB3 (integrin subunit beta 3): chromatin immunoprecipitation assay, inferred by curator [GTRD, ReMap, TRRUST]; PMID 27924024, 29087512, 29126285, 23319049
- MMP13 (matrix metallopeptidase 13): chromatin immunoprecipitation assay, inferred by curator [GTRD, ReMap, TFactS_via_DoRothea]; PMID 22761861, 29126285, 27924024, 16144844
- ITGAV (integrin subunit alpha V): chromatin immunoprecipitation assay, inferred by curator [GTRD, ReMap, TRRUST]; PMID 27924024, 29087512, 29126285, 23319049
- CCND1 (cyclin D1): chromatin immunoprecipitation assay, inferred by curator [GTRD, ReMap, TRRUST]; PMID 27924024, 29087512, 29126285, 20220142
- PTGS2 (prostaglandin-endoperoxide synthase 2): chromatin immunoprecipitation assay, inferred by curator [GTRD, ReMap, TRRUST]; PMID 29087512, 9620167, 29126285, 27924024
- GAST (gastrin): chromatin immunoprecipitation assay, inferred by curator [ReMap, TRRUST]; PMID 29087512, 21852362, 29126285
- SPP1 (secreted phosphoprotein 1): chromatin immunoprecipitation assay, inferred by curator [GTRD, ReMap, TFactS_via_DoRothea]; PMID 21467818, 29126285, 20587945, 22761861, 27924024, 20965237 and 1 more
- SOX4 (SRY-box transcription factor 4): inferred by curator [IntAct_via_DoRothEA, TRRUST]; PMID 23482931, 29087512, 24234451
- IL5 (interleukin 5): chromatin immunoprecipitation assay, inferred by curator [GTRD, ReMap, TRRUST]; PMID 29087512, 29126285, 27924024, 10491186
- NTS (neurotensin): chromatin immunoprecipitation assay, inferred by curator [GTRD, ReMap, TRRUST]; PMID 29126285, 29087512, 7791794, 27924024
- NQO1 (NAD(P)H quinone dehydrogenase 1): chromatin immunoprecipitation assay, inferred by curator [GTRD, ReMap, TRRUST]; PMID 11035254, 29087512, 29126285, 27924024
- TGFB1 (transforming growth factor beta 1): chromatin immunoprecipitation assay, inferred by curator [GTRD, ReMap, TFactS_via_DoRothea, TRRUST]; PMID 29126285, 10843986, 22761861, 27924024, 29087512
- SFTPD (surfactant protein D): inferred by curator [TRRUST]; PMID 10915785, 29087512
- IL6 (interleukin 6): chromatin immunoprecipitation assay, inferred by curator [GTRD, ReMap, TRRUST]; PMID 11337499, 29087512, 29126285, 27924024
- FGFBP1 (fibroblast growth factor binding protein 1): inferred by curator [TRRUST]; PMID 29087512, 10753873
- GCLM (glutamate-cysteine ligase modifier subunit): chromatin immunoprecipitation assay, electrophoretic mobility shift assay, inferred by curator [GTRD, HTRI, ReMap]; PMID 27924024, 22900683, 29126285, 10441483
- IVL (involucrin): chromatin immunoprecipitation assay, electrophoretic mobility shift assay, inferred by curator [GTRD, HTRI, ReMap, TRRUST]; PMID 29126285, 10816578, 27924024, 29087512, 22900683
- MYB (MYB proto-oncogene, transcription factor): chromatin immunoprecipitation assay, inferred by curator [FANTOM4_via_DoRothEA, GTRD, ReMap, TRRUST]; PMID 22493372, 29126285, 18071306, 20211142, 27924024, 29087512 and 1 more
- NOCT (nocturnin): chromatin immunoprecipitation assay, inferred by curator [GTRD, ReMap, TRRUST]; PMID 22493372, 29087512, 29126285, 27924024
- CNOT6 (CCR4-NOT transcription complex subunit 6): chromatin immunoprecipitation assay, inferred by curator [GTRD, ReMap, TRRUST]; PMID 22493372, 29087512, 29126285, 27924024
- NANOS2 (nanos C2HC-type zinc finger 2): inferred by curator [TRRUST]; PMID 12788789, 29087512
- MDM2 (MDM2 proto-oncogene): chromatin immunoprecipitation assay, inferred by curator [GTRD, ReMap, TRRUST]; PMID 22493372, 29126285, 18071306, 27924024, 29087512
- CSTA (cystatin A): chromatin immunoprecipitation assay, electrophoretic mobility shift assay, inferred by curator [GTRD, HTRI, ReMap, TRRUST]; PMID 29126285, 9651321, 27924024, 29087512, 22900683
- PLAT (plasminogen activator, tissue type): chromatin immunoprecipitation assay, inferred by curator [GTRD, ReMap, TRRUST]; PMID 29087512, 29126285, 27924024, 9851700
- CDKN1A (cyclin dependent kinase inhibitor 1A): chromatin immunoprecipitation assay, inferred by curator [GTRD, ReMap, TRRUST]; PMID 29087512, 10506225, 29126285, 27924024
- RHOH (ras homolog family member H): chromatin immunoprecipitation assay, inferred by curator [HTRI, ReMap]; PMID 29126285, 21473742, 22900683
- ERBB2 (erb-b2 receptor tyrosine kinase 2): chromatin immunoprecipitation assay, inferred by curator [GTRD, ReMap, TRRUST]; PMID 29087512, 10698518, 29126285, 27924024
- BCL6 (BCL6 transcription repressor): chromatin immunoprecipitation assay, inferred by curator [GTRD, ReMap, TRRUST]; PMID 22493372, 29126285, 18071306, 27924024, 29087512
- MMP12 (matrix metallopeptidase 12): chromatin immunoprecipitation assay, electrophoretic mobility shift assay, inferred by curator [GTRD, HTRI, ReMap]; PMID 12622720, 29126285, 22900683, 27924024
- RUNX2 (RUNX family transcription factor 2): chromatin immunoprecipitation assay, inferred by curator [FANTOM4_via_DoRothEA, GTRD, ReMap]; PMID 12186862, 29126285, 27924024, 20211142
- GADD45A (growth arrest and DNA damage inducible alpha): chromatin immunoprecipitation assay, electrophoretic mobility shift assay, inferred by curator [GTRD, HTRI, ReMap, TRRUST]; PMID 29126285, 27924024, 29087512, 22900683, 17084916
- IL3 (interleukin 3): inferred by curator [TRED, TRRUST]; PMID 17202159, 29087512, 8704203
- TIMP1 (TIMP metallopeptidase inhibitor 1): chromatin immunoprecipitation assay, inferred by curator [GTRD, ReMap, TRRUST]; PMID 11337499, 10051488, 29126285, 27924024, 29087512
- CLU (clusterin): chromatin immunoprecipitation assay, electrophoretic mobility shift assay, inferred by curator [GTRD, HTRI, ReMap, TRRUST]; PMID 29126285, 10406964, 27924024, 29087512, 22900683
- F3 (coagulation factor III, tissue factor): chromatin immunoprecipitation assay, inferred by curator [GTRD, ReMap, TRRUST]; PMID 29087512, 11057875, 29126285, 27924024
- CCL5 (C-C motif chemokine ligand 5): chromatin immunoprecipitation assay, electrophoretic mobility shift assay, inferred by curator [GTRD, HTRI, ReMap, TRRUST]; PMID 29126285, 27924024, 29087512, 10760799, 22900683
- PLAUR (plasminogen activator, urokinase receptor): chromatin immunoprecipitation assay, electrophoretic mobility shift assay, inferred by curator [GTRD, HTRI, ReMap, TRRUST]; PMID 29126285, 11234878, 17510314, 27924024, 10471035, 29087512 and 1 more
- GCLC (glutamate-cysteine ligase catalytic subunit): chromatin immunoprecipitation assay, inferred by curator [GTRD, TRRUST]; PMID 16054171, 29087512, 27924024
- CCR4 (C-C motif chemokine receptor 4): chromatin immunoprecipitation assay, inferred by curator [IntAct_via_DoRothEA, ReMap, TRRUST]; PMID 22493372, 29126285, 24234451, 18071306, 29087512
- FOSL1 (FOS like 1, AP-1 transcription factor subunit): chromatin immunoprecipitation assay, inferred by curator [FANTOM4_via_DoRothEA, GTRD, ReMap, TRRUST]; PMID 29126285, 20211142, 27924024, 13679379, 29087512
- NQO2 (N-ribosyldihydronicotinamide:quinone dehydrogenase 2): chromatin immunoprecipitation assay, electrophoretic mobility shift assay, inferred by curator [GTRD, HTRI, ReMap, TRRUST]; PMID 29126285, 16545679, 27924024, 29087512, 22900683
- CD40LG (CD40 ligand): electrophoretic mobility shift assay, inferred by curator [HTRI, TRRUST]; PMID 29087512, 11160303, 22900683
- MYC (MYC proto-oncogene, bHLH transcription factor): chromatin immunoprecipitation assay, inferred by curator [FANTOM4_via_DoRothEA, GTRD, ReMap]; PMID 14523011, 29126285, 27924024, 20211142
